# ZNF784

Organism: Homo sapiens
Source: miEAA, miRTarBase mature

microRNAs (7):
hsa-miR-432-5p, hsa-miR-1306-5p, hsa-miR-6884-3p, hsa-miR-432-3p, hsa-miR-197-3p, hsa-miR-4707-3p, hsa-miR-615-3p
